Pathway: Activation of Ca-permeable Kainate Receptor
Species: Rattus norvegicus
Database: Reactome, Enrichment Map gene sets
Identifier: R-RNO-451308.1
Note: members projected from human orthologs

Genes (10):
- Ncald (neurocalcin delta)
- Dlg4 (discs large MAGUK scaffold protein 4)
- Grik2 (glutamate ionotropic receptor kainate type subunit 2)
- Grik5 (glutamate ionotropic receptor kainate type subunit 5)
- Grik4 (glutamate ionotropic receptor kainate type subunit 4)
- Grik1 (glutamate ionotropic receptor kainate type subunit 1)
- Dlg1 (discs large MAGUK scaffold protein 1)
- Grik3 (glutamate ionotropic receptor kainate type subunit 3)
- Calm3 (calmodulin 3)
- Dlg3 (discs large MAGUK scaffold protein 3)
